(Z)-gamma-bisabolene synthase activity
Arabidopsis thaliana, Gene Ontology annotations

Catalysis of the reaction: 2-trans,6-trans-farnesyl diphosphate = (Z)-gamma-bisabolene + diphosphate.

Identifier: GO:0052683
Synonyms: (2E,6E)-farnesyl-diphosphate diphosphate-lyase [(Z)-gamma-bisabolene-forming] activity
Parent terms: is a carbon-oxygen lyase activity, acting on phosphates
Aspect: molecular function
Evidence codes: IEA electronic annotation

Genes annotated directly (2):
- TPS12 (terpenoid synthase 12): enables, IEA
- TPS13 (terpenoid synthase 13): enables, IEA
